Organism: Homo sapiens
Source: Enrichr library GlyGen Glycosylated Proteins 2022
Set type: proteins carrying a glycan
Resource: https://www.glygen.org/

Genes (9):
- CLU (clusterin)
- MRC2 (mannose receptor C-type 2)
- UMOD (uromodulin)
- ZG16B (zymogen granule protein 16B)
- COL12A1 (collagen type XII alpha 1 chain)
- KLK1 (kallikrein 1)
- LAMP2 (lysosome associated membrane protein 2)
- PLAT (plasminogen activator, tissue type)
- CTSD (cathepsin D)

Set: G96416FQ
